Organism: Mus musculus
Source: Gene Ontology annotations
Aspect: biological process
Evidence codes: IBA biological aspect of ancestor; IEA electronic annotation; IMP mutant phenotype; ISO sequence orthology; ISS sequence or structural similarity

Genes annotated directly (9):
- Cfh (complement component factor h): acts upstream of or within, IMP PMID:26768663
- Chd1 (chromodomain helicase DNA binding protein 1): involved in, IBA
- Chd2 (chromodomain helicase DNA binding protein 2): involved in, IBA
- Hemgn (hemogen): acts upstream of or within, ISS PMID:35297980
- Lin54 (lin-54 DREAM MuvB core complex component): acts upstream of or within, ISO
- Mcm3ap (minichromosome maintenance complex component 3 associated protein): involved in, ISS; IEA; ISO
- Setd2 (SET domain containing 2): involved in, ISS; IEA; ISO
- Supt16 (SPT16, facilitates chromatin remodeling subunit): involved in, IEA
- Supt6 (SPT6, histone chaperone and transcription elongation factor): involved in, IBA

Further genes annotated to more specific terms (77):
- Anp32b (acidic nuclear phosphoprotein 32 family member B)
- Arid1a (AT-rich interaction domain 1A)
- Arid2 (AT-rich interaction domain 2)
- Asf1a (anti-silencing function 1A histone chaperone)
- Asf1b (anti-silencing function 1B histone chaperone)
- Atad2 (ATPase family, AAA domain containing 2)
- Atad2b (ATPase family, AAA domain containing 2B)
- Atrx (ATRX, chromatin remodeler)
- Baz1a (bromodomain adjacent to zinc finger domain 1A)
- Brd2 (bromodomain containing 2)
- Cebpg (CCAAT/enhancer binding protein gamma)
- Chaf1a (chromatin assembly factor 1, subunit A)
- Chaf1b (chromatin assembly factor 1, subunit B)
- Chrac1 (chromatin accessibility complex 1)
- Daxx (Fas death domain-associated protein)
- Dnajc9 (DnaJ heat shock protein family (Hsp40) member C9)
- Grwd1 (glutamate-rich WD repeat containing 1)
- H1f0 (H1.0 linker histone)
- H1f1 (H1.1 linker histone, cluster member)
- H1f10 (H1.10 linker histone)
- H1f2 (H1.2 linker histone, cluster member)
- H1f3 (H1.3 linker histone, cluster member)
- H1f4 (H1.4 linker histone, cluster member)
- H1f5 (H1.5 linker histone, cluster member)
- H1f6 (H1.6 linker histone, cluster member)
- H1f8 (H1.8 linker histone)
- H1f9 (H1.9 linker histone)
- H2ab1 (H2A.B variant histone 1)
- H2ab3 (H2A.B variant histone 3)
- H2ac25 (H2A clustered histone 25)
- H2al2a (H2A histone family member L2A)
- H2bc1 (H2B clustered histone 1)
- H3c1 (H3 clustered histone 1)
- H3c13 (H3 clustered histone 13)
- H3f4 (H3.4 histone, cluster member)
- H4c1 (H4 clustered histone 1)
- Hp1bp3 (heterochromatin protein 1, binding protein 3)
- Kat6a (K(lysine) acetyltransferase 6A)
- Kat6b (K(lysine) acetyltransferase 6B)
- Macroh2a1 (macroH2A.1 histone)
- Macroh2a2 (macroH2A.2 histone)
- Mcm2 (minichromosome maintenance complex component 2)
- Mpo (myeloperoxidase)
- Naa60 (N(alpha)-acetyltransferase 60, NatF catalytic subunit)
- Nap1l1
- Nap1l2
- Nap1l3
- Nap1l4
- Nap1l5
- Nasp (nuclear autoantigenic sperm protein (histone-binding))
- Npm1 (nucleophosmin 1)
- Padi4 (peptidyl arginine deiminase, type IV)
- Pole3 (polymerase (DNA directed), epsilon 3 (p17 subunit))
- Rsf1 (remodeling and spacing factor 1)
- Sart3 (squamous cell carcinoma antigen recognized by T cells 3)
- Set (SET nuclear proto-oncogene)
- Shprh (SNF2 histone linker PHD RING helicase)
- Smarca2 (SWI/SNF related BAF chromatin remodeling complex subunit ATPase 2)
- Smarca4 (SWI/SNF related, matrix associated, actin dependent regulator of chromatin, subfamily a, member 4)
- Smarca5 (SNF2 related chromatin remodeling ATPase 5)
- Smarcb1 (SWI/SNF related BAF chromatin remodeling complex subunit B1)
- Smarcc1 (SWI/SNF related BAF chromatin remodeling complex subunit C1)
- Smarcc2 (SWI/SNF related BAF chromatin remodeling complex subunit C2)
- Smarcd1 (SWI/SNF related BAF chromatin remodeling complex subunit D1)
- Smarcd2 (SWI/SNF related BAF chromatin remodeling complex subunit D2)
- Smarcd3 (SWI/SNF related BAF chromatin remodeling complex subunit D3)
- Smarce1 (SWI/SNF related BAF chromatin remodeling complex subunit E1)
- Smyd3 (SET and MYND domain containing 3)
- Sox9 (SRY (sex determining region Y)-box 9)
- Spty2d1 (SPT2 chromatin protein domain containing 1)
- Ssrp1 (structure specific recognition protein 1)
- Tnp1 (transition protein 1)
- Tspyl1 (testis-specific protein, Y-encoded-like 1)
- Tspyl2 (TSPY-like 2)
- Tspyl3 (TSPY-like 3)
- Tspyl4 (TSPY-like 4)
- Tspyl5 (testis-specific protein, Y-encoded-like 5)

GO term: nucleosome organization
A process that is carried out at the cellular level which results in the assembly, arrangement of constituent parts, or disassembly of one or more nucleosomes.
Identifier: GO:0034728
Synonyms: nucleosome organisation
Parent terms: is a chromatin remodeling; is a protein-DNA complex organization
Child terms with annotated genes: nucleosome assembly (63); nucleosome disassembly (20)
